microRNA set: TFIIH-class transcription factor complex binding
Species: Homo sapiens
Database: miEAA, miRPathDB GO Molecular function mature

microRNAs (4):
hsa-miR-5703 hsa-miR-4516 hsa-miR-4434 hsa-miR-4531
